# hypertrophic cardiomyopathy

Organism: Homo sapiens
Source: GenCC gene-disease validity submissions

Genes (29):
- SMYD1 (SET and MYND domain containing 1): limited (autosomal dominant, Ambry Genetics)
- TNNI3 (troponin I3, cardiac type): definitive (autosomal dominant, ClinGen) PMID:9241277 PMID:11055985
- ALPK3 (alpha kinase 3): definitive (autosomal recessive, ClinGen) PMID:11418590 PMID:21441111; strong (autosomal dominant, ClinGen) PMID:11418590 PMID:30046096
- PDLIM3 (PDZ and LIM domain 3): limited (autosomal dominant, ClinGen) PMID:9334352 PMID:11329061; limited (autosomal dominant, PanelApp Australia) PMID:20801532 PMID:26455666
- RPS6KB1 (ribosomal protein S6 kinase B1): limited (autosomal dominant, ClinGen) PMID:15226426 PMID:32913098; moderate (autosomal dominant, PanelApp Australia) PMID:34916228
- NEXN (nexilin F-actin binding protein): limited (autosomal dominant, ClinGen) PMID:19881492 PMID:20970104
- MT-TI (mitochondrially encoded tRNA isoleucine): moderate (mitochondrial, ClinGen) PMID:8889580 PMID:12767666
- MYOM1 (myomesin 1): limited (autosomal dominant, PanelApp Australia) PMID:21256114 PMID:26656175
- FHOD3 (formin homology 2 domain containing 3): definitive (autosomal dominant, ClinGen) PMID:15966898 PMID:19706596; moderate (autosomal dominant, Illumina) PMID:19706596 PMID:21149568; definitive (autosomal dominant, G2P) PMID:19706596 PMID:29907873
- MYPN (myopalladin): strong (autosomal dominant, PanelApp Australia) PMID:20801532 PMID:22286171
- TTL (tubulin tyrosine ligase): limited (autosomal dominant, PanelApp Australia)
- KLF10 (KLF transcription factor 10): limited (autosomal dominant, ClinGen) PMID:8532536 PMID:16888812; limited (autosomal dominant, PanelApp Australia) PMID:22234868
- TMPO (thymopoietin): limited (autosomal dominant, ClinGen) PMID:31277123 PMID:36672271
- ACTC1 (actin alpha cardiac muscle 1): definitive (autosomal dominant, ClinGen) PMID:9114002 PMID:10330430; strong (autosomal dominant, PanelApp Australia) PMID:9563954 PMID:14605248
- RYR2 (ryanodine receptor 2): limited (autosomal dominant, ClinGen) PMID:9607712 PMID:17431507
- NEBL (nebulette): moderate (autosomal dominant, PanelApp Australia) PMID:27186169
- KLHL24 (kelch like family member 24): moderate (autosomal recessive, ClinGen) PMID:23715323 PMID:27798626
- TTN (titin): limited (autosomal dominant, ClinGen) PMID:8631348 PMID:8841931
- TPM1 (tropomyosin 1): definitive (autosomal dominant, ClinGen) PMID:7729014 PMID:8205619
- TNNC1 (troponin C1, slow skeletal and cardiac type): definitive (autosomal dominant, ClinGen) PMID:11385718 PMID:16302972
- RBM20 (RNA binding motif protein 20): limited (autosomal dominant, ClinGen) PMID:34333030 PMID:35181673
- MYH7 (myosin heavy chain 7): definitive (autosomal dominant, ClinGen) PMID:1552912 PMID:1634614
- JPH2 (junctophilin 2): moderate (autosomal dominant, ClinGen) PMID:15541368 PMID:17476457
- OBSCN (obscurin, cytoskeletal calmodulin and titin-interacting RhoGEF): limited (autosomal dominant, ClinGen) PMID:11448995 PMID:11717165
- MYL2 (myosin light chain 2): definitive (autosomal dominant, ClinGen) PMID:7236212 PMID:8316857
- MYL3 (myosin light chain 3): definitive (autosomal dominant, ClinGen) PMID:8417110 PMID:8673105
- MYBPC3 (myosin binding protein C3): definitive (autosomal dominant, ClinGen) PMID:7493025 PMID:9440712
- CSRP3 (cysteine and glycine rich protein 3): definitive (semidominant, ClinGen) PMID:9039266 PMID:12507422
- TRIM63 (tripartite motif containing 63): moderate (autosomal recessive, Ambry Genetics); moderate (autosomal recessive, ClinGen) PMID:11679633 PMID:15596539; strong (autosomal recessive, PanelApp Australia) PMID:30681346 PMID:32451364

Shown not to apply (16):
- MYOZ2 (myozenin 2): disputed evidence (autosomal dominant, ClinGen) PMID:11114196 PMID:17347475
- TNNC2 (troponin C2, fast skeletal type): no known disease relationship (autosomal dominant, ClinGen)
- MYPN : disputed evidence (autosomal dominant, ClinGen) PMID:11309420 PMID:19608031
- ANKRD1 (ankyrin repeat domain 1): disputed evidence (autosomal dominant, ClinGen) PMID:11309420 PMID:15698842
- KCNQ1 (potassium voltage-gated channel subfamily Q member 1): disputed evidence (autosomal dominant, ClinGen) PMID:24183960 PMID:33777698
- TRIM63 : disputed evidence (autosomal dominant, ClinGen) PMID:11679633 PMID:15596539
- VCL (vinculin): disputed evidence (autosomal dominant, ClinGen) PMID:3129429 PMID:16949038
- MYH6 (myosin heavy chain 6): disputed evidence (autosomal dominant, ClinGen) PMID:6234108 PMID:8614836
- CALR3 (calreticulin 3): disputed evidence (autosomal dominant, ClinGen) PMID:17655857 PMID:29988065
- MYLK2 (myosin light chain kinase 2): disputed evidence (autosomal dominant, ClinGen) PMID:10655107 PMID:11029314
- TCAP (titin-cap): disputed evidence (autosomal dominant, ClinGen) PMID:9350988 PMID:12507422
- LDB3 (LIM domain binding 3): disputed evidence (autosomal dominant, ClinGen) PMID:10427098 PMID:14662268
- DSP (desmoplakin): disputed evidence (autosomal dominant, ClinGen) PMID:24108106 PMID:25979592
- CASQ2 (calsequestrin 2): disputed evidence (autosomal dominant, ClinGen) PMID:9525981 PMID:9774476
- SRI (sorcin): refuted evidence (autosomal dominant, Ambry Genetics)
- MYOM1 : disputed evidence (autosomal dominant, ClinGen) PMID:21069531 PMID:21256114

Identifier: MONDO:0005045
